Organism: Mus musculus (genes given as human orthologs)
Source: Harmonizome dataset MPO Gene-Phenotype Associations
Set type: phenotype
Association: gene-phenotype associations from phenotyping studies of knockout mice
Measurement: association by various assays depending on phenotype

Genes (450):
CC2D2A, ROR2, ENG, KIDINS220, PLAU, CKMT2, CHGA, SMARCA4, PLCE1, LRP2, FKBP1A, ACVRL1, NGF, BICC1, CEP290, FGFR2, PIK3CG, TBX2, BMP4, TEAD1, AIFM1, NODAL, GDF1, YWHAQ, PNMT,
VEGFB, BMPR2, HOXA1, LDB3, CCN3, NOL3, ACVR2B, DNAH5, SIRT1, VANGL2, LEP, RIPPLY3, MMP21, PDGFA, SGCG, SLC8A1, CAPN2, TERC, PKD1, PDPN, CLU, KLF15, NF1, IDUA, FUZ,
PTCD2, ZFPM2, GYS1, ADIPOQ, RTEL1, TAB1, NIPBL, NOS2, ADORA2A, RB1CC1, NTRK3, TBX1, TSC2, ADRA1B, PDGFRA, SCN8A, TRIM54, IRX4, KCNN4, NR2F2, PLA2G4A, KDM6A, ADRA2B, RBM20, GUCY1A1,
HBEGF, PEPD, TGFBR3, TMEM100, NTF3, PTPN11, MYH11, EFNA1, XIRP2, RAMP2, PDCD1, PCSK5, INVS, HMOX1, DCTN5, RNLS, TCTN2, PHC1, FOXH1, MEF2A, JUP, IER3, HECTD1, GAA, FOXC2,
HEY2, TNNI3, NCOR2, PRICKLE1, SGCD, PAX3, CNTRL, DNM2, ABCA1, ADM, KIFAP3, HOPX, ITGAV, NEDD4L, CRKL, MIR22, SALL4, TBX5, POR, LBX1, TTN, ATE1, PIKFYVE, ODAD2, MED24,
ACE2, TMEM67, SEMA3C, CACNA1C, MAPK11, NOS1, NOTCH1, MEF2C, MRTFB, FGF19, LOX, LIN28A, NDST1, OPA3, EGLN1, LATS2, DOCK1, LRP1, AIP, SOX11, FGF16, DAW1, GRHL2, SEMA3D, SLC4A1,
RERE, FLRT2, PDS5A, MRTFA, ISL1, HEG1, HIF3A, MGRN1, ERBB4, NDUFS6, BAZ1B, IGHMBP2, HOXA3, FBN1, GRK2, PLIN5, MAPK7, RPS6KA2, HIF1A, FGF9, SLC6A6, CPLANE1, NFATC1, AGTR1, VCAM1,
ARID1A, HRAS, TBX3, CKM, MYH10, PFKM, SH3PXD2B, JUN, ELOA, TH, PDS5B, ROBO1, DRC1, FES, NPPB, MGP, FOXJ1, PDLIM5, ZIC3, FOXC1, VAV3, MYBPC3, PDLIM3, MYH6, RBPJ,
KRAS, MUS81, GJC1, EDNRA, POLG, LTBP4, INS, HOXB4, SMTN, FADD, VEGFA, TXNIP, GJA5, PCSK6, NRG1, DLC1, MMP9, SLC39A4, SHC1, LMNA, FKBP1B, HAS2, KLK3, CSRP3, TEK,
SPTBN1, WRN, FOXP1, IFT172, CHRD, SEMA3A, OVOL2, CCL13, TBX20, F2R, RXRA, MYLK3, IFT25, ADAM19, CNOT3, HEXIM1, IFT88, BIN1, EFNB2, FENDRR, FGFRL1, MYL2, VIP, TGFB2, RHEB,
XBP1, ZFP36L1, PAK4, RYR1, VCAN, GBX2, FGFR1, LEFTY2, OSR1, FBLN5, HAND2, PLAGL1, B9D1, CCDC39, WNK1, NSD2, TAL1, MED1, TRIP11, RNF4, CHD7, VDR, IL6, JMJD6, CRK,
JARID2, EP300, EPAS1, YWHAE, CSNK2A1, LEPR, MEGF8, HTR2B, TIMP4, GATA4, HSPB8, CREBBP, NXN, RYR2, PARD3, PTGER4, MIR208A, EGFR, PIP5K1C, IL18, PDGFB, CITED2, NCOA6, SOD2, SMAD7,
SMYD1, RFX3, AGTR2, PKD2, ALDH1A2, COX7A1, SMAD6, HAND1, GAB1, PPARG, EDN1, VAV2, PLVAP, KL, MOSPD3, SPEG, DHRS3, CASQ2, ADGRG6, CTNNA3, TFAP2A, LY6E, BCL6, PBRM1, KAT6A,
GBE1, PSEN1, DAND5, GJA1, TLL1, MECOM, PITX2, PDC, TIMP3, PNN, MMP2, PNPLA2, PTK7, EPOR, SLC2A4, AKAP12, HDAC7, CCN1, TLR2, RPSA, NPPA, MYOZ2, ECE1, NPR1, MYL7,
IGF2, LTBP1, HMGA1, DVL2, NOS3, SSR1, CASP8, MB, HDAC2, KLF3, ITGB3, MAP3K1, ZBTB14, EPO, CXCR4, ITPA, LEFTY1, NCOR1, ZMPSTE24, UBP1, SOX4, HOXA13, SLC6A4, IL6ST, SEC24B,
PRDM1, THBS4, ITGB8, DNMT3B, RBP4, MYCN, MAP3K3, CXCL12, ACKR3, SPP1, NFAT5, CAV1, PPP1R13L, CYP51A1, LAMA4, SUFU, DAAM1, FLNA, TNNT2, SLCO2A1, IGF2R, NACA, WDPCP, SRSF10, HSPG2,
GATA5, MT-CO1, ANKRD17, PRDM16, ADAM17, CERT1, PKP2, ESR2, ABL1, TRPM2, KIF7, PDGFRB, WASF2, ADAMTS6, DNAAF4, COL1A1, ERBB2, HDAC9, DNAH11, HHEX, ATP2A2, SLIT3, CXADR, TXNRD2, DLL4,
NPRL3, PLAT, CFC1, SCN5A, DES, CALR, GLA, CAV3, GPC3, TRIM63, THBS1, NKX2-5, ELN, LUZP1, NCF1, RAF1, ANKS6, FOXM1, AP2B1, TDG, FBLN1, BMP10, SOS1, NEK8, MEN1

Set: abnormal heart ventricle morphology
any structural anomaly of one or both of the two lower chambers of the heart (Mammalian Phenotype Ontology, MP_0005294)
Link: http://www.informatics.jax.org/searches/Phat.cgi?id=MP:0005294
